# Golgi to plasma membrane transport

Organism: Xenopus tropicalis
Source: Gene Ontology annotations
Aspect: biological process
Evidence codes: IBA biological aspect of ancestor

The directed movement of substances from the Golgi to the plasma membrane in transport vesicles that move from the trans-Golgi network to the plasma membrane. Golgi to plasma membrane transport precedes exocytosis.

Genes annotated directly: involved in, IBA (15):
arfgef2, ccdc93, exoc1, exoc2, exoc4, exoc5, exoc6, exoc6b, exoc8, gga1, gga3, llgl1, llgl2, stxbp5, stxbp5l

Further genes annotated to more specific terms (11):
- rab34 (RAB34, member RAS oncogene family)
- blzf1 (basic leucine zipper nuclear factor 1)
- nsf (N-ethylmaleimide sensitive factor)
- golph3l (golgi phosphoprotein 3-like)
- prepl (prolyl endopeptidase-like)
- arfrp1 (ARF related protein 1)
- cep19 (centrosomal protein 19kDa)
- golph3 (golgi phosphoprotein 3 (coat-protein))
- sys1 (Sys1 golgi trafficking protein)
- phaf1 (phagophore assembly factor 1)
- golga7 (golgin A7)

Identifier: GO:0006893
Synonyms: Golgi to plasma membrane vesicle-mediated transport
Parent terms: is a post-Golgi vesicle-mediated transport; is a vesicle-mediated transport to the plasma membrane
Child terms with annotated genes: Golgi to plasma membrane protein transport (10); trans-Golgi to periciliary membrane compartment transport (1)
